Organism: Homo sapiens
Source: Human Phenotype Ontology gene annotations

Genes with this phenotype in their diseases (7):
- IL6 (interleukin 6): arteriovenous malformations of the brain (OMIM:108010)
- RASA1 (RAS p21 protein activator 1): Parkes Weber syndrome (ORPHA:90307, occasional)
- SMAD4 (SMAD family member 4): Hereditary hemorrhagic telangiectasia (ORPHA:774, occasional)
- ACVRL1 (activin A receptor like type 1): telangiectasia, hereditary hemorrhagic, type 2 (OMIM:600376); Hereditary hemorrhagic telangiectasia (ORPHA:774, occasional)
- GDF2 (growth differentiation factor 2): Hereditary hemorrhagic telangiectasia (ORPHA:774, occasional)
- KRAS (KRas proto-oncogene, GTPase): arteriovenous malformations of the brain (OMIM:108010)
- ENG (endoglin): Hereditary hemorrhagic telangiectasia (ORPHA:774, occasional); telangiectasia, hereditary hemorrhagic, type 1 (OMIM:187300, 5/62)

Phenotype: Cerebral arteriovenous malformation
An anomalous configuration of blood vessels that shunts arterial blood directly into veins without passing through the capillaries and that is located in the brain.
Identifier: HP:0002408
Synonyms: Cerebral AV malformation
Parent terms: is a Arteriovenous malformation; is a Abnormal cerebral vascular morphology
